# negative regulation of adenylate cyclase-activating G protein-coupled receptor signaling pathway (GO:0106072)

Organism: Homo sapiens
Source: miEAA, GO Annotations indirect mature

microRNAs (3):
hsa-miR-21-5p hsa-miR-335-5p hsa-miR-484
